# ossification involved in bone remodeling

Organism: Danio rerio
Source: ZFIN single-gene phenotypes, by affected structure or process
Aspect: biological process

The formation or growth of bone or of a bony substance, or the conversion of fibrous tissue or of cartilage into bone, involved in response to injury or other physical, physiological or environmental stress stimuli.

Genes whose perturbation gives this phenotype (1):
- crocc2 (ciliary rootlet coiled-coil, rootletin family member 2): (process quality) crocc2<sa20707/sa20707> ZDB-PUB-210316-19

Identifier: GO:0043932
Synonyms: ossification involved in bone remodelling
Parent terms: is a ossification; part of bone remodeling
